# LILRB5

Organism: Homo sapiens
Source: Harmonizome dataset Pathway Commons Protein-Protein Interactions
Set type: interacting protein
Association: protein-protein associations from low-throughput or high-throughput protein-protein interaction data
Measurement: association by data aggregation

leukocyte immunoglobulin-like receptor, subfamily B (with TM and ITIM domains), member 5. This gene is a member of the leukocyte immunoglobulin-like receptor (LIR) family, which is found in a gene cluster at chromosomal region 19q13.4. The encoded protein belongs to the subfamily B class of LIR receptors which contain two or four extracellular immunoglobulin domains, a transmembrane domain, and two to four cytoplasmic immunoreceptor tyrosine-based inhibitory motifs (ITIMs). Several other LIR subfamily B receptors are expressed on immune cells where they bind to MHC class I molecules on antigen-presenting cells and inhibit stimulation of an immune response. Multiple transcript variants encoding different isoforms have been found for this gene. [provided by RefSeq, Jul 2008] (NCBI Entrez Gene Database, 10990)

Genes (1):
- CREB3 (cAMP responsive element binding protein 3)

Link: http://www.ncbi.nlm.nih.gov/gene/10990
